Organism: Saccharomyces cerevisiae
Source: YeastEnrichr library PPI Hubs BioGRID 2018
Set type: interaction partners of the named gene

Genes (101):
ARB1, ARX1, BCY1, BFR1, BRE5, BRX1, CDC33, CIC1, CPR6, CTK1, DBP8, DHH1, DSN1, ECM29, ERB1, ESF2, FIN1, FPR4, FUN12, GCN5, GIS2, GLC7, HEK2, HHF1, HMO1,
HSP82, IPI1, IXR1, KGD1, KGD2, KRE33, LOC1, MAK21, MAK5, MRT4, NMD3, NOC2, NOC4, NOG1, NOG2, NOP12, NOP13, NOP15, OM14, ORC1, PAT1, PUF2, PUF3, PUF6, RAI1,
REB1, REI1, RIX1, RIX7, RKR1, RLP7, ROK1, RPB3, RPF1, RPF2, RPL16A, RPL18A, RPL2A, RPN1, RPN10, RPN11, RPT5, RQC1, RRP17, RRP45, RRP5, SAM50, SBP1, SCP160, SDA1,
SGF73, SKI3, SKT5, SLF1, SMC3, SMT3, SNL1, SPB4, SPT15, SRO9, SSA1, SSB1, SSB2, SUS1, TAF12, TAF5, TAF6, TAF9, TMA108, TMA46, UBC, UBP3, ULP2, VAM6, VID24,
VID30

Set: RPL20A
